Organism: Mus musculus
Source: miEAA, GO Annotations indirect mature

microRNAs (25):
mmu-miR-105, mmu-miR-129-1-3p, mmu-miR-129-2-3p, mmu-miR-150-5p, mmu-miR-1a-3p, mmu-miR-290a-5p, mmu-miR-291a-3p, mmu-miR-292a-5p, mmu-miR-294-3p, mmu-miR-295-3p, mmu-miR-302a-3p, mmu-miR-302b-3p, mmu-miR-302d-3p, mmu-miR-3064-5p, mmu-miR-3085-3p, mmu-miR-3087-3p, mmu-miR-3110-5p, mmu-miR-329-3p, mmu-miR-3470a, mmu-miR-362-3p, mmu-miR-466f-3p, mmu-miR-466i-3p, mmu-miR-5125, mmu-miR-5127, mmu-miR-878-5p

microRNA set: synaptic signaling via neuropeptide (GO:0099538)
